# axon extension involved in axon guidance (GO:0048846)

Organism: Caenorhabditis elegans
Source: WormEnrichr library GO Biological Process 2018
Set type: genes annotated to a Gene Ontology biological process

Genes (13):
ced-10 dgn-1 enu-3.1 enu-3.2 enu-3.3 enu-3.4 enu-3.5 enu-3.6 lrk-1 mig-2 pink-1 rac-2 unc-130
